# congenital generalized lipodystrophy type 3

Organism: Rattus norvegicus
Source: Rat Genome Database disease ontology annotations
Evidence codes: ISO sequence orthology

A congenital generalized lipodystrophy that has material basis in an autosomal recessive mutation of CAV1 on chromosome 7q31.2.

Genes annotated directly (1):
- Cav1 (caveolin 1): ISO from CTD; ISO from OMIM; ISO from ClinVar PMID:17576681

Identifier: DOID:0111137
Synonyms: Berardinelli-Seip Congenital Lipodystrophy, Type 3; BSCL3; CGL3
Parent terms: is a congenital generalized lipodystrophy
